Organism: Homo sapiens
Source: Enrichr
Each entry lists genes or proteins expressed in a tissue or cell type.

CV-1_cell: RXRB, SCARNA6, FAM89B, BMPER, FIZ1, POLR3H, NR2F6, ZNF17
CX-1_cell: RAB2B, ABCA10, ARHGAP9, ABCA6, ABCA5, NCAPH
Caki-1_cell: RHEBL1, HSA-MIR-1227-3P, HSA-MIR-1226-3P, HSA-MIR-1229-3P, MAPKAPK3
Capillary_pericyte: PSMC3IP, HSA-MIR-376B-3P, AKR1B1, ASXL3, SORD
Carapace: SCEL, ALPP, FBF1, MXD3, PYURF, LORICRIN
Carcinoid_cell: CHGA, SST, SYP, ENO2, NTS
Cardia: TSLIG3A, UNC5CL, ERLEC1, CKAP5, AAAS
Cardiac_stomach: NANP, INTS12, CYTH3, NPS, INTU, INTS8, QRFP
Carotid_atherosclerotic_plaque: TANC1, TMEM170A, ERP27, BMP2K, AP3S2
Carotid_sinus_nerve: TH, MYCBP2, RAPGEF3, GGN, PASK, KCNK3
Cecal_epithelium: DMWD, E7EVH7, TMEM38A, CPT1C, MRPL33, RBM6
Cecum: AKR7A3, C5AR1, PROCR, C5AR2, HMGB1, RRBP1
Cephalothorax: BCR, ONECUT3, C6orf58, ONECUT2, WRNIP1, COLQ
Ceratobranchial: GCM2, NFYB, MELTF, KAT6A, TRAT1
Cercaria: SEPTIN10, SEPTIN7, BABAM2, SNRPD2, PTPN9, ASPRV1
Cerebellar_nucleus: CNTNAP4, VAPB, TBC1D5, UTP11, HAPLN4, CDKL2
Cerebral_gyrus: TUBA8, METTL13, TMEM245, ZNF440, GDNF-AS1, CA4, LINC-PINT, PRSS3
Cerebral_subcortex: SEMA5B, KHDC3L, NLRP5, PEAK1, OOEP, TLE6, SLC4A7
Cerebrovascular_system: HSPB6, LRP1, DNAJC24, MRGPRE, SSPN, TSPAN33
Chang_cell: NAA40, KRT222, CCL13, TM4SF5
Chl: GPR15, NIT1, BFSP2, SPX, CCSER1, HEIH, NUDT16, CSNK1G3
Chlorenchyma: SLC25A1, MAU2, HGD, SPX, RBSN, VMP1
Cholangiocarcinoma_cell: TCFL5, PPFIBP2, RASGEF1A, STAT3, MCL1
Choriocarcinoma_cell_line: DLX3, ERV3-1, MMP2, CDH1, CGA, NDC80
Chorionic_epithelium: GPSM3, SLCO5A1, ABCC9, SLCO4C1, CSTL1
Choroid_plexus_papilloma_cell: TRPM3, BCLAF1, SLC23A1, IL6ST, AJAP1
Chromaffin_cell: BLOC1S5, SNAPIN, SCIN, SCN9A, STXBP5, CACNA1C, PHOX2B
Ciliary_epithelium: MFRP, RCVRN, NLRP4, OPTC, MYOC, VSX2, BEST2
Citrullinemia: SLC25A2, CPS1, SPINK1, SLC25A12, UMPS, LIN54, SLC25A15, SLC25A37
Cladode: GGH, ALDH18A1, PYDC1, ME1, MT-CO3, SIAE
Clonei: LXN, BRD3, ALDH4A1, ACTA1, KAT8, NLRP2, TCF20, SLC39A2
Colo-201_cell: HSA-MIR-126-5P, MIR630, HSA-MIR-101-5P, HSA-MIR-124-5P, SMC4, HCFC1
Colon_sigmoideum: KCNE1, COL3A1, HOXD-AS2, LINC00575, ACADS
Colonic_neoplasm_cell: RPL5, KIF18A, CEACAM7, CTNNA2, ZKSCAN3, SRPK1, ALPG
Colorectal_mucosa: RNASET2, HSA-MIR-3117-3P, ZSCAN18, DEFB105A, FN3K
Common_cardinal_vein: CD164, SEMA3D, BHLHE40, BHLHE41, FOXH1, CORO1A
Companion_cell: KRT6A, SLC25A1, PPCS, TAC4, TARS2, FRK
Corona: LINGO2, BLOC1S2, NINJ2, BROX, RPA1, KNSTRN
Corpus_luteum: PTGFR, HSD17B7, OTP, PRSS23, PRSS35
Crfk: ZNF398, APOBEC3H, TRIM5, MAGEB16, SNORD94

Collection: Jensen TISSUES
